GO term: lactoperoxidase activity
Species: Rattus norvegicus
Database: Gene Ontology annotations
Description: Catalysis of the reaction: 2 a phenolic donor + H2O2 = 2 a phenolic radical donor + 2 H2O.
Identifier: GO:0140825
Parent terms: is a peroxidase activity
Aspect: molecular function
Evidence codes: IEA electronic annotation; ISO sequence orthology

Genes annotated directly (2):
- Epx (eosinophil peroxidase): enables, IEA; ISO
- Lpo (lactoperoxidase): enables, IEA
